miR-1197-3p
Mus musculus, TargetScan Mouse

Method: predicted from conserved seed matches in 3' UTRs; 8mer sites are usually the strongest, then 7mer-m8 and 7mer-A1

Predicted targets whose best site is 7mer-1a (34):
Lrp4, Tmcc3, Mmp16, Tek, Atp11c, Dennd6a, Hs3st3b1, Klf13, Ptpn3, Mospd2, Dyrk2, Top1, Cdc37l1, Caprin1, Gzf1, Ckap5, Cpd, Gja1, Adcy1, Arid1b, Rab12, Slc25a25, Uri1, H3f3a, Stag2,
Rdh14, Lrch3, Cul5, Sema4g, Pik3c2b, Dlgap2, Igf2bp2, Btbd7, Fam222b

Predicted targets whose best site is 7mer-m8 (140):
Chst3, Aftph, Bicral, Dtna, Pld1, Glg1, Srr, Npas3, Nlk, Add3, Lonrf2, Zfhx3, Arsg, Cops2, Rab1b, Zbtb5, Ttc14, Fchsd2, Grik3, Slc61a1, Epn2, Zscan29, Ddah2, Hnrnpab, Nxn,
Drgx, Foxp3, Grid2, Cplx2, Robo2, Cbfa2t2, Tenm1, Fhdc1, Ddx3x, Spock1, Sgsm1, Bcl2l11, Utp4, Epb41l4a, Slc29a1, Cbx3, Ece1, Ppargc1b, Brwd3, Inhbc, Otud7a, Ube4a, Eif4e3, Septin11, Arfgap2,
Ubfd1, Cmtm4, Celf1, Tmem47, Klhl3, Clmn, Sestd1, Ssh2, Slc25a36, Bcl6, Extl1, Rest, Qtman, Sh3pxd2a, Zranb1, Gria3, Ube2i, Fhl1, Clec14a, Nfib, Tfdp2, Ptgr3, Kat6b, Usp34, Scn2a,
Tet3, Tmem260, Sesn3, Dcx, Ssh1, Ilrun, Creb1, Marchf6, Pnisr, Asah2, Ankrd17, Scrib, Cavin3, Mgmt, Nhs, Ubap1, Phb2, Csk, Tspan3, Tnik, Arhgap23, Ntrk3, Hrk, Rai1, Synrg,
Lypd1, Uxs1, Ago4, Ccdc88a, Srsf3, Hs3st2, Chd7, Lmx1b, Plch1, Ice1, Pcgf5, Mmab, Bzw1, Ppp1r26, Tada2a, Clstn1, Mmp8, Shroom4, A930018M24Rik, Cdk5rap3, Ciapin1, Lin28a, Lingo2, Hs2st1, Zfp827,
Mapk10, Egr2, Zmym2, Trim17, Ago1, Ctbp1, Cbl, Xpo4, St13, Lzic, Smc3, Asxl3, Doc2b, Klhl29, Ipo7

Predicted targets whose best site is 8mer (52):
- Arid2 (AT-rich interaction domain 2)
- Arl6ip5 (ADP-ribosylation factor-like 6 interacting protein 5)
- Atp6v0c (ATPase, H+ transporting, lysosomal V0 subunit C)
- Bcl2l2 (BCL2-like 2)
- Bcl6b (B cell CLL/lymphoma 6, member B)
- Cdca2 (cell division cycle associated 2)
- Chic2 (cysteine-rich hydrophobic domain 2)
- Chrm1 (cholinergic receptor, muscarinic 1, CNS)
- Cimap1d (CIMAP1 family member D)
- Cldnd1 (claudin domain containing 1)
- Col2a1 (collagen, type II, alpha 1)
- Crem (cAMP responsive element modulator)
- Crtc3 (CREB regulated transcription coactivator 3)
- Dcp2 (decapping mRNA 2)
- Dnajc18 (DnaJ heat shock protein family (Hsp40) member C18)
- Eif5 (eukaryotic translation initiation factor 5)
- Emc7 (ER membrane protein complex subunit 7)
- Fam131b (family with sequence similarity 131, member B)
- Fam228a (family with sequence similarity 228, member A)
- Gabrg3 (gamma-aminobutyric acid type A receptor, subunit gamma 3)
- Gga3 (golgi associated, gamma adaptin ear containing, ARF binding protein 3)
- Glis3 (GLIS family zinc finger 3)
- Hao1 (hydroxyacid oxidase 1, liver)
- Id4 (inhibitor of DNA binding 4)
- Itpr1 (inositol 1,4,5-trisphosphate receptor 1)
- Lgalsl (galectin like)
- Lratd1 (LRAT domain containing 1)
- Map3k1 (mitogen-activated protein kinase kinase kinase 1)
- Map3k9 (mitogen-activated protein kinase kinase kinase 9)
- Mars2 (methionine-tRNA synthetase 2 (mitochondrial))
- Mat2a (methionine adenosyltransferase 2A)
- Mgat1 (mannoside acetylglucosaminyltransferase 1)
- Ndel1 (nudE neurodevelopment protein 1 like 1)
- Neo1 (neogenin)
- Nfix (nuclear factor I/X)
- Nmnat2 (nicotinamide nucleotide adenylyltransferase 2)
- Nnat (neuronatin)
- Npsr1 (neuropeptide S receptor 1)
- Osm (oncostatin M)
- Panx1 (pannexin 1)
- Pdgfrb (platelet derived growth factor receptor, beta polypeptide)
- Pradc1 (protease-associated domain containing 1)
- Rbfox2 (RNA binding protein, fox-1 homolog (C. elegans) 2)
- Reps2 (RALBP1 associated Eps domain containing protein 2)
- Snx21 (sorting nexin family member 21)
- Srl (sarcalumenin)
- Stam (signal transducing adaptor molecule (SH3 domain and ITAM motif) 1)
- Tnrc6a (trinucleotide repeat containing 6a)
- Tubb2b (tubulin, beta 2B class IIB)
- Uprt (uracil phosphoribosyltransferase)
- Usf3 (upstream transcription factor family member 3)
- Usp49 (ubiquitin specific peptidase 49)
